Transcription factor: CDX2 (caudal type homeobox 2)
Species: Homo sapiens
Database: ChEA3, GTEx co-expression library
Content: the 300 genes whose expression follows the factor's most closely across GTEx samples

Co-expressed genes (300):
CDX1, LGALS4, PPP1R14D, CDH17, URAD, GPA33, PRR15, LRRC19, HOXB9, PHGR1, ISX, COXFA4L3, ATOH1, RXFP4, LINC02441, TSPAN8, EPCAM, NOX1, NXPE4, KRT20, HEPACAM2, SATB2-AS1, IHH, GUCY2C, ANKRD40CL,
HHLA2, ZG16, CLDN3, NHERF4, UGT2B17, EPS8L3, MISP, ETHE1, CLRN3, DQX1, BEST4, CA7, NXPE1, PIGR, SLC26A2, CDKN2B-AS1, ST6GALNAC1, UGT1A10, VIL1, PLS1, CHST5, SELENBP1, SATB2, PYY, ENTPD8,
CLCA1, B4GALNT2, BCL2L15, LINC02313, TSPAN1, MTMR11, TUBAL3, HSD11B2, NXPE2, FXYD3, FABP1, CLDN7, AOC1, HTR3E, MARVELD3, MUC13, BAIAP2L2, SACK1E, TMEM54, SLC44A4, AGR3, SLC26A3, MYO7B, KRT8, MUC2,
CEACAM7, USH1C, GAL3ST2, CASP6, ANKS4B, OTOP2, UGT2A3, GPR35, ST14, LRRC31, SLC67A1-AS, SMIM31, EPHB2, CES3, RETNLB, CALML4, PAX4, ADTRP, CAPN5, ATP10B, TRPM4, BEST2, B3GALT5, SLC51B, CDC42EP5,
LINC02023, MS4A12, TDP2, PIGZ, MUC12, GCNT3, PLA2G10, MOGAT3, TJP3, FOXH1, BTNL3, LINC01843, EFNA2, AMN, LINC01637, DSG2, TPSG1, MGAT4B, CEACAM5, SLC35A3, ERN2, TMEM45B, ACSL5, LINC02000, MIER3,
TRABD2A, LEFTY1, MYO1A, LGALS3, LRRC75A, SMIM22, TINAG, PRELID2, CASP7, CES2, GUCA2A, CDHR5, TNFRSF11A, HNF4A, TRIM31, AHCYL2, SEMA4G, R3HDML, B3GNT6, CEACAM1, ATP8B1, TMEM253, TMIGD1, CNNM4, SH2D7,
SULT1B1, EPHA10, PRORY, FRYL, TMEM236, REP15, HOXB5, ENTPD5, NANS, SLC9A2, GUCA2B, HOXB6, GLOD5, PTPRH, CHP2, PLEKHG6, LINC01842, ATP2C2, TRPM6, TBX10, SLC39A4, CA1, SQOR, LLGL2, CGN,
TRIM15, MIR3131, PDE9A, SLC37A1, GPR15LG, ANKDD1B, LINC01752, HNF4G, FUCA1, SLC67A1, LINC01687, FZD5, OMP, MYB, VILL, MUC4, TST, RBMY2EP, ABO, PRR5L, TMEM171, ARHGEF16, BPNT1, SIAE, PHLPP2,
ZZEF1, KLK15, GALNT12, HEPH, PEX26, LINC00974, TMC4, PLEKHJ1, LINC01559, TRPM5, GNA11, ABHD3, VDR, CANT1, DGKQ, CD2AP, MVP, SH2D6, F2RL1, PRR15L, B3GNT7, GSKIP, SCNN1B, HECTD3, ANO9,
CLDN4, MUC3A, MOGAT2, MROH3P, STYK1, FAM3D, HMGCS2, B3GNT3, BTNL8, SLC44A3, DGAT1, CA2, DNM2, C1orf210, KCNA6, MEP1A, LGALS9, LINC01224, NAAA, SIRT6, GMDS, KRT12, SLC25A5, GSDMB, KRTCAP3,
HOXA-AS3, ABHD11, SLC9A3, STX19, HSD17B11, LINC01648, DDC, JCHAIN, AKR1C3, HSD17B2, SLC35D2, PRSS8, CORO2A, LINC00114, TMEM238L, FABP2, LINC00543, TRIM31-AS1, UGDH, KLC4, HOXB7, KRT19, HTR4, SLC35G1, C3orf85,
LSR, PLCB3, GPR39, ABHD17C, ANXA13, ADH1C, TMEM106C, ATP2C2-AS1, FUT3, ADAMDEC1, STAP2, VSIG10, SLC26A6, LINC02490, CCDC68, CDHR2, CLN3, RBM47, HDAC1, ALDH18A1, PRELID3B, SLC44A3-AS1, ATP1A1, SLC17A4, P2RX4
